Meier-Gorlin syndrome
Homo sapiens, Enrichr library Rare Diseases GeneRIF Gene Lists

Set type: genes associated with a disease
Resource: https://www.ncbi.nlm.nih.gov/gene/about-generif

Genes (12):
- ATR (ATR checkpoint kinase)
- ATRIP (ATR interacting protein)
- CDC45 (cell division cycle 45)
- CDC6 (cell division cycle 6)
- CDT1 (chromatin licensing and DNA replication factor 1)
- GMNN (geminin DNA replication inhibitor)
- MCM2 (minichromosome maintenance complex component 2)
- MCM5 (minichromosome maintenance complex component 5)
- MCM7 (minichromosome maintenance complex component 7)
- ORC1 (origin recognition complex subunit 1)
- ORC4 (origin recognition complex subunit 4)
- ORC6 (origin recognition complex subunit 6)
